Transcription factor: SMAD1 (SMAD family member 1)
Species: Homo sapiens
Database: ChEA3 tissue library, innate immunity
Content: genes co-expressed with the factor in samples of this tissue

Co-expressed genes (300):
SYT11, SORBS1, PCDHGB6, B3GALNT1, MBOAT2, ENAH, AP2B1, CRB2, ADAM23, IGDCC4, PCDHGB7, NEO1, CNN3, SDK1, KIF5A, TRIM9, CACHD1, SPTBN1, TJP1, BCL9, PAM, PCDHB2, SCRN1, MYH10, GOLM1,
ANK2, ROBO1, SGCB, CXADR, NCAM2, PCDHB10, SMARCA1, CNTNAP2, PGAP4, NCKAP1, VAT1L, DCLK1, FAM171B, KIF3C, CDH2, SMARCC2, CHST3, PGAP1, AGAP1, PRICKLE2, PNMA2, DYNC1LI2, GPM6B, SLAIN1, DENND2A,
DZIP1, STOX2, FMN2, DPP10, KAZN, VANGL2, ELMOD1, NRCAM, KLF7, TSPAN5, EFNB3, RP3-403A15.5, DLG5, MID1, CTNND2, GAB1, MPP2, MMP16, FEZ1, ABI2, RNF182, RAB6B, TCAF1, POU3F3, KIF5C,
RUFY3, NETO2, KIF3A, PFN2, TMEM178B, CELSR2, TTC3, ADGRL2, ST8SIA2, KIAA1549, ADGRL3, ID4, ZIC1, SEMA6D, AKAP6, CLSTN1, ARHGAP21, JAM2, NMNAT2, AKT3, FNBP1L, FBXO11, PDE3A, GRIA1, RBFOX2,
MSL1, SYT1, MTURN, MN1, DPYSL3, MAP6, PLS3, RP11-382A20.3, CD24, MAPK10, DCLK2, NAP1L3, USP22, FAM171A1, C14orf132, CASC3, NDFIP1, MAGI3, DDAH1, SEMA6A, TMEFF1, ST8SIA1, SLC35F1, COL5A2, LAMA2,
ZIC4, MAGI1, WNT3, MAP9, DBN1, ABCA3, ABAT, PLEKHG1, PTPN21, PCDHB5, PCDH10, CASK, ARHGEF25, MLLT11, TUSC3, TENM3, PEG3, PDZRN3, ZNF536, MAP4, SOX11, KIAA0408, ZNF532, LRP4, PPFIA2,
PAX3, LRRTM2, PCDHGB4, NDRG4, NOVA2, PTPRA, DAB1, SOBP, KIAA1549L, SV2A, PCDH7, DPYSL5, GPR161, IL17RD, GLI3, KIF26B, ADGRB3, TMEM47, KCTD3, CECR2, SCHIP1, NES, NLGN4X, KIF1A, SOX9,
ANTXR1, CSRNP3, CRMP1, PGM2L1, TMOD2, TNIK, SALL2, RFX4, SCN3B, SEPTIN3, DDR1, PPP1CB, FGF11, PTPRD, GRIA3, CBX1, YES1, MAP2, IGSF3, CLIP3, LRIG1, WASF3, CPE, LRRC4C, GAREM1,
FZD3, PTPRF, CADPS, ANKRD50, PPP1R9A, CRISPLD1, MORN4, CCDC102B, NOVA1, PPP2R2B, PON2, GRIA4, MEGF10, ADD2, GPRC5B, PARD3, DCX, RCN1, PNMA8A, ADCY1, CHL1, ELAVL2, GAP43, SYBU, CASTOR3P,
TENM2, MEX3A, SNAP91, SOX1, DAB2IP, PTPN13, SCAMP1, CNTN1, SORBS2, LRRN1, ARL10, NPAS3, TMEM65, SCN2A, TRIM2, KIF21A, RGS8, ZNF711, ARFGEF3, SERTAD4, PLPPR4, DIP2C, IGF1R, SCN3A, FLRT3,
APP, EFNB2, TUBB2B, SPARC, ROBO2, PCDHB15, ATCAY, ZNF521, PCDHA6, SCG2, MYEF2, PAK3, IRX2, CDH13, GOLGA2P10, GPRASP1, NEFL, CDC42BPA, CACNA2D1, CACNG4, SHROOM2, PTPN11, MOXD1, MAP1B, DLG2,
GPM6A, WNT7A, DACH1, CACNA1C, TMEM132C, LRRN3, NR2F2, PRR36, CTNNA2, SYT13, FIBIN, RNF144A, ADCYAP1R1, ZNF423, TMTC2, WNK3, GNG2, UNC5D, LLGL1, NUDT11, TMEM200C, EBF2, QKI, CLCN3, ASXL3
